Gene set: GOBP_INTRACELLULAR_MRNA_LOCALIZATION
Species: Homo sapiens
Database: MSigDB 2026.2.Hs, GO biological process
Description: intracellular mRNA localization
Exact source: GO:0008298

Members (17):
- BICD1 (BICD cargo adaptor 1)
- CRYZL1 (crystallin zeta like 1)
- DHX36 (DEAH-box helicase 36)
- FERRY3 (FERRY endosomal RAB5 effector complex subunit 3)
- GATD1 (glutamine amidotransferase class 1 domain containing 1)
- HNRNPAB (heterogeneous nuclear ribonucleoprotein A/B)
- KIF5C (kinesin family member 5C)
- MEX3D (mex-3 RNA binding family member D)
- PPP1R21 (protein phosphatase 1 regulatory subunit 21)
- PUM2 (pumilio RNA binding family member 2)
- QKI (QKI, KH domain containing RNA binding)
- STAU1 (staufen double-stranded RNA binding protein 1)
- STAU2 (staufen double-stranded RNA binding protein 2)
- TBCK (TBC1 domain containing kinase)
- ZFP36 (ZFP36 zinc finger CCCH-type)
- ZFP36L1 (ZFP36 like 1 zinc finger CCCH-type)
- ZNF385A (zinc finger protein 385A)
